Relations of Homo sapiens GDI1 in MSigDB transcription factor motif sets, through Pathway Commons

GDI1 has its expression controlled by IRF7; MECOM; NR1H4; POU1F1; POU2F1; POU3F1; POU3F2; TEAD1.